# positive regulation of neuron apoptotic process (GO:0043525)

Organism: Danio rerio
Source: FishEnrichr library GO Biological Process GeneRIF Predicted zscore
Set type: genes predicted for the term from their co-expression with genes already linked to it

Genes (104):
- ajuba (ajuba LIM protein)
- alcamb (activated leukocyte cell adhesion molecule b)
- apela (apelin receptor early endogenous ligand)
- aplnra (apelin receptor a)
- arf1 (ARF GTPase 1)
- arf5 (ADP-ribosylation factor 5)
- ascl1a (achaete-scute family bHLH transcription factor 1a)
- ascl1b (achaete-scute family bHLH transcription factor 1b)
- aurkb (aurora kinase B)
- ccnd1 (cyclin D1)
- ccndx (cyclin Dx)
- cdk1 (cyclin dependent kinase 1)
- cdkn1ca (cyclin dependent kinase inhibitor 1Ca)
- cdx4 (caudal type homeobox 4)
- cenpw (centromere protein W)
- cfdp1 (chromatin remodeling protein CFDP1)
- dbx1b (developing brain homeobox 1b)
- dhfr (dihydrofolate reductase)
- dkc1 (dyskerin pseudouridine synthase 1)
- dla (deltaA)
- dld (deltaD)
- dlx3b (distal-less homeobox 3b)
- dpy30 (dpy-30 histone methyltransferase complex regulatory subunit)
- efnb2b (ephrin B2b)
- eif1axb (eukaryotic translation initiation factor 1A X-linked b)
- elavl1a (ELAV like RNA binding protein 1a)
- en2a (engrailed homeobox 2a)
- etv4 (ETS variant transcription factor 4)
- ewsr1a (EWS RNA binding protein 1a)
- fbl (fibrillarin rRNA 2'-O-methyltransferase)
- fgf8a (fibroblast growth factor 8a)
- foxi1 (forkhead box i1)
- fzd7a (frizzled class receptor 7a)
- gar1 (GAR1 ribonucleoprotein)
- gbx2 (gastrulation brain homeobox 2)
- gja9b (gap junction protein alpha 9b)
- greb1 (growth regulating estrogen receptor binding 1)
- hdac1 (histone deacetylase 1)
- hells (helicase, lymphoid specific)
- her1 (hairy-related 1)
- her2 (hairy-related 2)
- her8a (hairy-related 8a)
- hes1 (hes family bHLH transcription factor 1)
- hes3 (hes family bHLH transcription factor 3)
- hes6 (hes family bHLH transcription factor 6)
- hoxd4a (homeobox D4a)
- hspb1 (heat shock protein family B (small) member 1)
- id1 (inhibitor of DNA binding 1, HLH protein)
- irx7 (iroquois homeobox 7)
- kri1 (KRI1 homolog)
- leo1 (LEO1 component of Paf1/RNA polymerase II complex)
- mdka (midkine a)
- meox1 (mesenchyme homeobox 1)
- metap2b (methionyl aminopeptidase 2b)
- msgn1 (mesogenin 1)
- myf5 (myogenic factor 5)
- naa10 (N-alpha-acetyltransferase 10, NatA catalytic subuni)
- naca (nascent polypeptide associated complex subunit alpha)
- neurog1 (neurogenin 1)
- nkx2.7 (NK2 transcription factor related 7)
- nkx6-2 (NK6 homeobox 2)
- nmu (neuromedin U)
- nog1 (noggin 1)
- nolc1 (nucleolar and coiled-body phosphoprotein 1)
- nom1 (nucleolar protein with MIF4G domain 1)
- nop10 (NOP10 ribonucleoprotein homolog (yeast))
- pcna (proliferating cell nuclear antigen)
- pes1 (pescadillo ribosomal biogenesis factor 1)
- pitx3 (paired-like homeodomain 3)
- pmm2 (phosphomannomutase 2)
- polr1d (RNA polymerase I and III subunit D)
- prim1 (DNA primase subunit 1)
- prps1a (phosphoribosyl pyrophosphate synthetase 1A)
- psenen (presenilin enhancer, gamma-secretase subunit)
- psmd10 (proteasome 26S subunit, non-ATPase 10)
- ptmab (prothymosin alpha b)
- qkia (QKI, KH domain containing, RNA binding a)
- rad51 (RAD51 recombinase)
- rax (retina and anterior neural fold homeobox)
- rest (RE1-silencing transcription factor)
- rhoab (ras homolog gene family, member Ab)
- ripply1 (ripply transcriptional repressor 1)
- rpl22 (ribosomal protein L22)
- rpl36 (ribosomal protein L36)
- rps19 (ribosomal protein S19)
- ruvbl1 (RuvB-like AAA ATPase 1)
- ruvbl2 (RuvB-like AAA ATPase 2)
- sae1 (SUMO1 activating enzyme subunit 1)
- sec31a (SEC31 homolog A, COPII coat complex component)
- selenoh (selenoprotein H)
- smo (smoothened, frizzled class receptor)
- snu13b (SNU13 homolog, small nuclear ribonucleoprotein b (U4/U6.U5))
- sox11a (SRY-box transcription factor 11a)
- sox19a (SRY-box transcription factor 19a)
- sp5l (Sp5 transcription factor-like)
- sp9 (sp9 transcription factor)
- ssrp1a (structure specific recognition protein 1a)
- tp53 (tumor protein p53)
- ube2ia (ubiquitin-conjugating enzyme E2Ia)
- ube2ib (ubiquitin-conjugating enzyme E2Ib)
- utp25 (UTP25 small subunit processor component)
- wnt5b (wingless-type MMTV integration site family, member 5b)
- yap1 (Yes1 associated transcriptional regulator)
- ybx1 (Y box binding protein 1)
